multiple acyl-CoA dehydrogenase deficiency
Homo sapiens, GenCC gene-disease validity submissions

Identifier: MONDO:0009282

Genes (3):
- ETFB (electron transfer flavoprotein subunit beta): definitive (autosomal recessive, ClinGen) PMID:7912128 PMID:8504797; strong (autosomal recessive, Labcorp Genetics (formerly Invitae)) PMID:231680 PMID:12815589; definitive (autosomal recessive, G2P); strong (autosomal recessive, PanelApp Australia) PMID:7912128 PMID:12706375
- ETFDH (electron transfer flavoprotein dehydrogenase): definitive (autosomal recessive, Ambry Genetics); definitive (autosomal recessive, ClinGen) PMID:2989828 PMID:3620453; strong (autosomal recessive, Labcorp Genetics (formerly Invitae)) PMID:231680 PMID:12815589; definitive (autosomal recessive, G2P); 2 more
- ETFA (electron transfer flavoprotein subunit alpha): definitive (autosomal recessive, ClinGen) PMID:1430199 PMID:12815589; strong (autosomal recessive, Labcorp Genetics (formerly Invitae)) PMID:231680 PMID:12815589; definitive (autosomal recessive, G2P) PMID:1430199 PMID:1882842; strong (autosomal recessive, PanelApp Australia) PMID:1430199 PMID:1882842; 1 more
